Organism: Homo sapiens
Source: Enrichr library ChEA 2022
Set type: target genes near binding peaks of a transcription factor in ChIP experiments
Resource: https://maayanlab.cloud/chea3/

Genes (1578):
GRAMD4, ARL6IP5, TRIM7, GP5, PCDHGA12, NEURL2, NBPF14, FAM161B, PPP1R14A, RNASEH1, FUCA1, BAG3, STK33, HCLS1, RIMKLB, PLA2G10, CCNL1, MYL2, GEM, DFFB, SYT6, CISH, HERC1, MAPK8IP1, PRG2,
MCOLN1, HSPB1, PDS5A, LIX1L, PKD1L2, CSAD, STX2, CACNA1C, REST, EXOSC2, BGLAP, PPP1R12C, FRYL, ANXA3, TMEM25, CHORDC1, STXBP3, OR2W1, YWHAZ, FKBP10, RNF114, IFIT3, COPA, PRRG1, CYB5B,
MYO7A, OPTN, CDC14C, SLC6A13, CASZ1, HMOX2, OSBPL5, HES4, MRAP2, WFIKKN1, MEIS3, CCL16, REXO2, KCTD7, DENND4A, GPR84, HES2, PPM1J, HPCAL4, WDR5, CEP97, C3AR1, AOC2, SESTD1, EFEMP2,
PADI4, SRRD, ZNF273, GINS4, ZNF232, RALGPS1, ZNRF4, REG4, DYNC1LI1, ZBTB7B, ZBTB20, PIF1, AIM2, TEAD1, RNF138, PLD2, SOX3, EFCAB8, ZCCHC24, CARHSP1, OCIAD1, TMC4, MPPED1, TMEM182, WDR89,
OXA1L, LYPLA2, UAP1L1, ZNF582, NDUFAF1, TMEM61, VDAC2, CGA, TFEC, BIRC3, SPRY2, NKX2-2, FZD8, PCDHAC2, CHRNA1, ARFGAP2, TMEM120A, TMEM42, BAZ1A, CORO2A, POU2AF1, CPB1, OTUD5, EIF4EBP3, YWHAG,
PLCD4, PRUNE2, BANF2, ACVR1C, TPRG1, RPS6KB2, PHLDB1, CHGB, CPAMD8, ZNF449, WEE1, PATE3, FOXD4L3, TSPAN12, CARNS1, KRTAP9-9, CEP250, CRIPTO, LRRC3, KCNG4, NFRKB, RHOT2, TMPRSS11A, TET3, GNB2,
ADAP1, HSD17B4, WBP4, STAMBPL1, GTF2E2, MAST3, GPSM2, DIS3L, USP30, ALPK1, CYB5A, ZNF619, CCDC149, IGFL4, FAM110A, SPDYC, BMS1, PTTG2, HMMR, FLNB, RIMBP3B, TMEM72, ACSM2B, SYCP2L, ZFP41,
TEF, POMP, KRT85, SH3BGRL3, ACOX2, TAOK2, TM9SF2, APOBEC2, ITGAL, NUDCD1, CAMTA1, USP54, AURKA, SLC30A9, EPN3, ABCC2, FOXC2, NPNT, SPTLC3, BCAS2, CCNL2, PPP1R9A, RPGRIP1L, PTPRN, FRAT2,
CCDC80, DDAH2, DERL3, CEP72, HHATL, SERPINI2, CMTM5, GRAP, DNTT, ZDHHC17, GLYATL2, UBTFL1, OR4D1, EIF4G2, TNFRSF19, CYP26C1, CPA2, VWA3A, TUBA3D, ALG1, FYN, TBC1D25, DUSP16, MKNK2, ZNF195,
PRPSAP1, FOXA3, ZNF624, REV1, ABR, TTLL2, CREG1, NDUFB8, LRRC15, LHPP, ITGA5, KCMF1, PAQR7, EPB41L1, TMEM229B, PEBP4, HTT, DSE, MMP25, UBE2L3, MSI1, IGF1, TBC1D26, RHBDL2, ZNF407,
TMEM179, DPP10, TMEM132C, SCPEP1, WNK4, REEP3, VWA1, MIF4GD, CSTF2T, ABHD13, RARRES1, CDC34, SPATC1, IL32, FOXF1, GLE1, EPB41L5, DENND4B, SYCP1, CD99L2, REM1, NDUFB1, FAM131C, ZNF717, CNGA4,
PCYOX1L, ORAI3, HMCN1, CDH23, RTEL1, AUH, HMGA2, LCN9, ZNF805, PTPRC, SLC22A10, PROC, GZMA, ZNF682, HUS1B, ZBTB24, ZNF555, BRIP1, SLC8A2, PCDHA9, GP6, LDLRAP1, FOSB, GPR18, VSX2,
HHEX, SCMH1, ABL2, HMGB2, B4GALNT4, SDR16C5, CREB3L3, RSBN1, GTF3C1, VIL1, LIG1, TMEM11, ZNF843, CEACAM18, PATE2, GLT1D1, XIRP1, ESYT1, ZC3H15, OR10R2, MLF2, STOML2, CREM, SIRT4, ERLIN2,
NCOA7, CAD, LDB1, ZNF695, WARS2, IPO13, GET4, NAGLU, RPS9, RHBG, KIF22, BEST1, P4HTM, NTHL1, TMEM79, HM13, NDN, OR2J2, PELI2, CCIN, HERC4, MYBPHL, TCF21, WWC2, NKX2-5,
ARHGEF7, S100A7, DDX54, IL11RA, ZNF689, MSRB2, RABAC1, BAZ2B, DCT, CR1L, C3, TRIM4, FBXL15, RCHY1, PAX6, ZNF277, KCNC3, TRIM56, KIAA0408, PSG5, DRD4, LDHAL6B, TDRKH, MYH1, TMED5,
SUV39H2, LMX1B, POU3F1, CYBA, CFB, SLC22A6, TRIM59, ZNF597, ADAM30, ABCB6, GFM1, ZSCAN10, DGCR6L, SLC35E4, UBXN11, ARMCX6, TGM5, EXOC3, SMPD3, TNNI1, TMEM14C, KIR3DL2, FEZ2, HRC, DOLPP1,
FCRL6, ALG5, CLDN8, ZNF708, FABP9, RNF157, NUMB, CACNA2D1, FSTL1, SLC12A9, CHRNA3, ZNF320, COPS7B, UFSP2, SH3BGRL2, PRPF8, OR5H1, SMUG1, DNTTIP2, B9D1, UNC5A, ZNF776, CELA1, THAP3, TXNIP,
ZBED5, MRI1, RLN2, ITGB1, TMEM40, PRDX1, ZNF22, PTTG1IP, B3GNT7, AHRR, RICTOR, TMSB10, RCC1, ZNF169, RNF10, INPP4A, AP1G1, IKZF2, IFT54, TRPM2, TTLL12, FCGR2C, HINT3, SCARB2, SLC34A1,
OPALIN, SYNPR, ERMAP, YJEFN3, ROCK1, JAKMIP1, RHAG, MGAT5, IFFO1, FAM78B, PDS5B, TBCB, KCND2, OR10H5, SYNRG, CLPS, CORO1B, TREM1, TFAP2B, SLC17A7, CD302, LRPPRC, RBM8A, TMPRSS2, STH,
SLC25A31, IL17A, MFAP4, FKBP4, ZNF697, GPD1, F11, USP36, NR5A2, NR4A2, CTNNA1, TM4SF19, CACNB2, LCN2, FAM20C, NSA2, NECAB2, NDFIP2, RPL7L1, COX19, ITGB7, GRAPL, ERCC8, CD1D, CLC,
PSAPL1, LPP, ZNF483, RPL32, STT3A, PPY, RHOBTB3, AP1B1, TMEM200B, COL14A1, FSTL4, AGAP3, MXRA8, COBL, ZNF331, TMEM218, IGSF10, LRP2BP, SPDYE6, RPF2, CHAD, RBX1, CELF6, GPR155, ZNF641,
VPS13B, BIRC6, TAS2R38, PRR15, LANCL1, INA, ATAD2B, TM2D1, ZNF629, GPBAR1, ZNF646, TATDN1, SMARCB1, DPYSL4, SNTB2, MBP, SSB, RDH12, TMEM141, DAPK1, CWH43, DRC11, TMEM143, DNAJA4, TMEM139,
CLEC10A, CIMAP1D, JUP, JAKMIP3, NMU, PHC1, MCAM, ENTPD6, NAT8, ARFGEF2, ZNF267, KLHL14, NDUFAB1, RC3H2, LRRC36, LCN10, RNF113B, CHST11, MXRA7, TRANK1, THSD4, IQSEC1, MYOZ1, IFT172, CABP5,
HABP2, SELE, LYL1, OTOL1, MYO7B, POGK, NMNAT2, CSF3R, POFUT1, TMEM71, CCS, WIPF1, SLC9A1, SLC25A12, MGST2, LAMC1, MAP4, GRB10, PODNL1, FGF19, GORASP1, KRT28, WNT10A, PLAC8, OPRM1,
PDP1, RBM4, ZNF468, MPP4, NFIL3, SIRPD, DEFB124, MIF, MMRN2, ZNF551, GOLGA8B, ZC3HC1, SOD2, CAPZA1, DNAJB2, ZNF749, TNK1, PCDHB4, VASP, OR56A1, OTOA, MYL5, JUN, POMC, SFXN1,
RPTOR, TRAM1, BIK, NDUFS8, GPATCH8, HS3ST6, FBXL12, THRB, DUX4, GYPC, ZNF8, IVNS1ABP, RAB33B, CRYM, DEFA1, PLEKHA2, FBXO9, CD3G, RALGAPA2, NNT, PCDHGA1, LPCAT4, PARVG, PICK1, SLCO3A1,
RRAS2, CUL1, AP3D1, KIAA0586, GBP2, GPR45, SHH, REXO1, DDX31, VANGL1, NRGN, ATCAY, ALOXE3, SLC16A1, SETBP1, CSNK1A1L, TMEM212, ADD2, SCRG1, SRP19, SLC25A17, FOXK1, ISG20, ARHGEF5, IFITM5,
CKM, PLXDC2, PIP4K2A, MUCL1, MAGEL2, TNNI3, TFPT, ZNF845, ENO1, COPZ1, EVPLL, F2, MLYCD, OR52H1, UPF1, AGTPBP1, RPH3AL, CALD1, NPTX2, RCE1, ADAR, TCEA3, PLSCR5, SUPV3L1, ZNF627,
CCDC74B, AURKC, ERN1, PRKAA1, NKX6-1, KCTD13, PTF1A, GRIK3, FGF23, CA5A, ANKRD1, NECAP1, SLC13A1, AIPL1, TNFRSF11A, RGP1, ZNF789, ARL4A, KRT7, HOXA10, FBXL5, RET, IRF1, LEMD3, KCNK12,
UBIAD1, FSD2, UBA1, CRP, ZNF79, FAHD2B, SPATA21, SOX1, TMEM170B, SERPINB9, PRMT6, RBP1, GPC2, HOXD3, RFC3, PDE1A, FBXO47, HEY2, PSMD6, SF3A3, DNAH14, CANT1, GIMAP2, HIPK4, JPH3,
HSPBP1, ASGR1, DPYSL2, PDCD6, KRT73, CBX8, SEC24D, UBE2T, GPRIN1, CAMK2D, PLAGL1, ZNF429, APOL6, SAMD12, CPT2, HIVEP3, NAV2, WFDC2, ZMAT3, ZFYVE28, ZNF836, RASL12, ARHGAP8, STARD3NL, CYP2C9,
ZNF224, COL20A1, FAM120B, BRF2, KDM4D, ACTB, MAP1LC3C, NRF1, RDH16, EBPL, TMEM190, GBP6, ZNF138, MIER2, LRRK2, CRELD1, ZNF205, FCHSD1, FGF18, CCDC144A, IKZF4, KDM2B, NOXO1, SCN4B, CYP3A5,
BLOC1S1, SRRM4, TJP3, ITGB3BP, ADORA2B, DCAF7, RPS6KB1, CDK13, NMRAL1, DHX58, UGT1A1, HAL, ODF2, BEX1, OR8B2, SMCP, HPN, OSCAR, PM20D2, HTR6, REXO4, PCDHA1, ULBP1, APLNR, OR10A3,
COL16A1, AP2A2, SIPA1L1, LPAR5, LIN54, ULBP3, SCP2, SPOPL, LSM14A, DDHD1, CLEC4M, TUBG2, HES1, NKTR, MACROD1, NHSL2, FRMPD2, RSRC1, TUBAL3, TMEM176A, ARHGEF17, TUBGCP4, MSC, CCT8L2, PDLIM3,
GNPDA2, GNAI2, ADAM7, CBLL1, TNFSF9, S100Z, ABCC4, SYNGR1, PAX9, IFT88, LRFN4, STAM2, BEGAIN, TLR4, ANO5, IL27, NFS1, MCF2L, CLEC4A, TDRD9, TBPL1, FCGR2B, CDK2AP1, CBX2, CDC6,
PGLYRP1, IL17RA, PZP, MYOM2, MUC6, COQ6, PCDHGA11, NOMO1, ZC3H7B, PTPRN2, PPP1R12B, NOC2L, CALN1, PLLP, BEST2, POLR3C, FANCL, SPATA7, LY6H, TASP1, FNBP1L, EML5, RASAL1, COX6A2, CLDN3,
MAFK, ZNF713, MTHFD2L, MAG, NMI, HSD3B7, SIGLEC10, PHF23, BTN3A3, CLGN, KCNQ5, NT5C2, IL23R, PPT2, LPIN1, AMPD2, HAUS6, SNX30, SLC27A2, CCL27, NUF2, HSPA2, IVD, NCF2, MMP23B,
OSGIN1, PECR, UPK3B, OSGEP, PRPH2, ZNF705A, PARP6, TKT, USP39, CLEC5A, BECN1, PRAF2, GOLGA6L6, DPYSL3, PAQR6, NOVA1, LRRC25, DAGLB, GLDC, ATP6V1B1, GRK7, ZP2, PRSS23, ADCK1, HS3ST3B1,
GSC, DEFB118, NEDD4L, MTOR, OTUD4, GDF3, CES1, TMEM150C, KCNJ12, ZNF683, SSBP3, SOST, DCDC2B, CCL7, SLC4A2, DLG1, SLC19A2, LHX6, FGF17, HRCT1, GLOD4, GJB2, PRKACA, BMP2K, CHST10,
CREB3L2, KLK13, RANGAP1, PLD5, DNMT3L, MED13L, DRG2, SCD5, ASPA, KRTAP9-2, BCL2L15, ACTL6A, CADPS, PITPNM1, RRN3, HECW1, NFASC, INF2, KRTAP10-9, GPR156, IKBKG, PCGF6, FOXJ2, ACAD8, PPP1R7,
EGFL6, BCL2L2, PDLIM7, FREM2, CPNE9, NAGPA, TP53BP2, WNT3A, CYP2J2, PIK3C2B, DPP9, TCFL5, ANGPTL7, RPS27L, LILRA2, DNAJB7, FGF1, SLC4A5, TMEM219, AFP, MICB, KCTD15, INO80C, PLIN1, AP3S1,
DUXA, CCR1, A2ML1, GP9, PLA2G2A, RFT1, IGFN1, CACNG5, SLC9A2, CATSPERG, ATOX1, SLC32A1, ZDHHC3, LCE1A, RPL22, IDI2, CBS, C2CD2, HMGCL, TFAP2A, FAM131B, TRIAP1, TLE6, FLYWCH1, DMKN,
ING5, GDF11, DCD, GLIPR1L2, WASF2, ZNF135, PRCD, RING1, HSPA8, GPR132, PITX3, RASGRP3, AGFG1, PSMB1, NPTX1, OBSCN, DHRS7, GLIS2, SACK1H, OCIAD2, CD207, UMOD, FAH, NFAM1, SLC25A16,
ARHGAP10, MBD5, GSDMD, MYLK2, MESP1, CYP1A1, AP2A1, XPNPEP1, HTR3A, FAM167A, DTNA, NAPB, GLP1R, NLRP6, RAB11FIP3, PDPK1, DLX1, DDI1, NAA15, PITPNC1, EZH1, VPS25, ZNF211, CCDC33, IL17C,
TGFB1, CD40, SOHLH2, DRG1, PSD3, TLR3, ZC3H4, CORO7, SLC35C1, MYL3, GALNT1, KCNH3, PYHIN1, EDC4, SLFN11, ZNF785, TAS2R5, MAN2A2, SIAH3, KLF11, BPHL, MMP24, TMPRSS11B, SAR1A, HDAC9,
TTF1, NTSR1, HSDL1, TTC16, ZKSCAN4, TTLL4, ATP1A3, SYT5, MEIS2, RUMY2, BTD, TACC2, PAK4, ARSJ, ITGA10, ZNF613, PKD2L1, TK1, TEX13B, GSTA5, SLFN12L, HBP1, AMFR, GUCA1C, UBASH3B,
BCL7A, GDF15, ZNF653, SPIN2A, SRPK2, HLA-DRB1, MAB21L2, KAZALD1, TAC1, ABL1, EEF2, FBXO11, CLCF1, KRTAP4-1, NKAIN2, PLA2G4C, ADAP2, UBAC2, SVOPL, ARHGAP17, SIGLEC6, OR4M1, CCL11, PPIAL4D, PSMC5,
TRIB3, CLPTM1, SLC9A3, MAP2K1, WIPI2, TUT1, ZNF732, KRT14, BOK, DSCAM, DYRK4, BTF3, RNF26, NHSL3, B4GALNT1, CPA3, COG8, RILPL1, ABHD2, CRYBB2, MRFAP1L1, SCNN1D, KRT84, ZDHHC15, ACBD7,
AIP, ACOT7, SOX30, MTIF2, GAS2L1, KLHL8, SUMF1, MED14, ITPKB, OXSM, MAP3K7, USP28, OR4F17, ZNF793, ZNF254, GPT, GRIN2A, LALBA, DEFB129, TMPRSS3, PSG6, SHKBP1, DHPS, ZNF71, MUL1,
TAF6, ZSCAN22, LRTM2, HLA-DQA1, TECRL, OGDH, PMVK, HOXA4, NPAS2, UXS1, AMIGO1, TCEAL8, LGALS3BP, TTF2, FXR2, TARS2, MIB2, NFKB2, AIFM2, RUFY1, LDHC, N4BP3, TMEM278, MLLT10, IP6K3,
SERPINA6, PEX1, MT1X, OSCP1, LTC4S, TOMM6, NT5C1A, LGALS7, EBF2, OR1E2, CCDC78, NUP35, OR5L1, SIDT2, TP73, BMP8A, MTA2, ARL13A, NLRP5, ZFAND6, PPIAL4E, SOHLH1, TMBIM4, PARN, RPUSD1,
ANKK1, ATOH7, SLC15A1, ALDH9A1, OR1L1, YTHDF3, PIK3R1, LTV1, CLEC6A, LRRC55, NAE1, PLCL1, NR0B2, FRK, KCNJ6, BTG1, HOXB13, CYB5R4, INTU, YEATS4, ARFGAP1, RB1, SPMAP2, COXFA4, HDAC5,
SYNGAP1, LRRC27, FBXO33, LAGE3, SACK1G, GSTK1, TRPC3, SLC35B2, NOTCH2, DISP1, KCNIP1, PIWIL1, SLC27A1, FGFR2, CD9, RNF39, CDKAL1, TUFM, SOCS4, SH3BP2, SERPINA5, OR6C76, AOAH, PRICKLE1, RIMKLA,
TRIP6, PGBD5, FBXO17, MRPL30, ASPG, ZDHHC18, POLA2, NDOR1, NKX1-2, PIGX, C1QTNF3, NECAP2, HSFX2, ASB16, SLC29A2, EFCAB10, EPOR, FURIN, OXGR1, CCL3, PPP1R3G, POLM, TRPM5, TSC2, FIZ1,
CCDC15, SHISA4, KCTD19, PRR15L, EPHA10, PEPD, C2, STK24, ZSCAN21, CXCR3, TMEM119, ATP13A3, TOB1, HSPB8, MNX1, GHRL, CHI3L1, TGM4, CDRT15, FLRT1, CAMK2A, HOXC5, DYRK2, VEGFA, DTD1,
COPS6, DEFB123, DEFA1B, SPANXA2, GLI2, TTLL6, FZD1, WASF1, SLC25A38, ATF4, LMF1, ARL6IP1, KCNAB2, PSMA6, KDELR2, IQCF1, PI4K2A, ATXN7L2, ADM, TNFSF14, PIK3R2, PDGFC, OR2V2, ITIH5, SCN1A,
C1QTNF2, TNNT3, PHF1, D2HGDH, SAP18, TCF7L2, MARVELD3, PSME3, EIF2S1, DUSP26, DYSF, CDHR2, FER1L5, CHRNB2, MAGI1, PHLDB3, NUMBL, PAQR3, ANKLE1, PADI6, MED10, TBC1D3B, KRT4, BCAT2, CANX,
PRKACG, RNF13, RCC2, TMCC3, KRT10, EPHB4, MARK4, MARK1, CCR8, GOSR1, COX7B2, N4BP2L2, CGREF1, ICAM3, PTDSS2, TMEM86B, TBC1D8, CMPK1, ADAM2, IK, PLIN2, ATP8A2, OPCML, CCDC39, CCKBR,
TRAPPC3, ZNF264, ABLIM2, CNTN4, KRTAP10-4, ZNF143, TMPRSS6, TMEM220, RAET1L, TNNT2, GPX7, PITX2, ZMYM5, TRIM66, NTAN1, JOSD2, PARD3, SYNGR2, MCF2L2, KLF14, SH2B2, LIN7B, ZNF607, PLS3, NOP2,
PGLYRP4, KREMEN2, MMRN1, RCAN2, BFSP2, ALKBH3, KIF3B, SDK2, SNUPN, IFNAR2, SLC26A6, CHCHD4, UCN3, DAZAP2, CHAF1A, CRCP, CD6, B4GALT2, TMED8, CPN1, HTR2B, SLC12A6, MVD, SCN7A, CD4,
PPRC1, NRIP2, SUGT1, SLFN12, GJB6, FGF8, UBE2G1, ZFP82, YBX1, CWF19L2, PARP11, IL17B, ATRIP, HSBP1, VWCE, NHSL1, PALM3, SOX12, SCNN1A, CCDC70, FSCN3, HAS1, SNX5, APOL3, CALHM1,
BMPR1B, ROR1, DDHD2, POMGNT1, ZNF34, ZNF256, MYH2, SYNPO2, FLVCR2, SYCE2, PGD, PCGF3, TRPC4, MAML1, CFC1B, TRIM54, AGRN, SLC2A8, SPDYE1, PIK3C2G, AGBL3, PTPRA, ZBTB40, ITLN2, BGN,
IL26, MAST2, GPR183, EEF1A2, SVIL, INTS5, ITFG2, CLDN19, CLCA1, GJC3, MASP1, AADACL4, DDB1, ADAM8, ZNF841, DCLK3, CASP12, TNIP2, GNG13, SMC1B, AP1S2, CSMD2, C2CD2L, PDLIM1, DNAH10,
RABL3, LBR, VPS8

Set: OCT4 20526341 ChIP-Seq ESCs Human
Study: PMID:20526341
